Organism: Homo sapiens
Source: Harmonizome dataset HMDB Metabolites of Enzymes
Set type: metabolite
Association: protein-metabolite associations by manual literature curation
Measurement: association by literature curation

Genes (34):
APOA1, APOA4, APOA5, APOB, APOC3, APOE, CD36, CEL, CES1, CETP, CPT1A, CPT1B, CPT2, DGAT1, DGAT2, LIPA, LIPC, LIPE, LIPF, LIPG, LPL, MGLL, MOGAT1, MOGAT2, MOGAT3,
MTTP, P4HB, PLB1, PNLIP, PNLIPRP1, PNLIPRP2, PNPLA3, PNPLA4, SLC27A1

Set: TG(18:2(9Z,12Z)/20:2n6/22:5(7Z,10Z,13Z,16Z,19Z))
Link: http://www.hmdb.ca/metabolites/HMDB52663
